Organism: Homo sapiens
Source: Enrichr library DisGeNET
Set type: genes associated with a disease
Resource: https://www.disgenet.org

Genes (40):
NQO1, LEP, APOE, GRIN1, MALAT1, PPARG, CRH, NGF, FKBP5, CCKAR, ADH1B, PPARA, MPDZ, NPY2R, CRHR1, GLUL, KDM4C, CYP19A1, NQO2, SLC6A4, COMT, GSTM1, NPY1R, NPY5R, SLC6A3,
LMO3, GAD1, PPARGC1A, PPARD, LINC02210-CRHR1, SLC18A2, CNR1, CCK, DBH, GATA4, AR, BDNF, SLC18A1, NPY, GRIN2B

Gene set: Alcohol withdrawal syndrome
